Gene list: Aneurysm-osteoarthritis syndrome ORPHA:284984
Species: Homo sapiens
Database: Enrichr library Orphanet Augmented 2021
Set type: genes associated with a disease
Resource: http://www.orphadata.org/

Genes (101):
- PLEC (plectin)
- LOXL4 (lysyl oxidase like 4)
- VEGFC (vascular endothelial growth factor C)
- SYNPO (synaptopodin)
- LMO7 (LIM domain 7)
- ACTN4 (actinin alpha 4)
- GALNT10 (polypeptide N-acetylgalactosaminyltransferase 10)
- SH3RF2 (SH3 domain containing ring finger 2)
- THBS1 (thrombospondin 1)
- LTBP3 (latent transforming growth factor beta binding protein 3)
- ITGB1 (integrin subunit beta 1)
- EPHB4 (EPH receptor B4)
- AHNAK (AHNAK nucleoprotein)
- PLCD3 (phospholipase C delta 3)
- CRIM1 (cysteine rich transmembrane BMP regulator 1)
- MYOF (myoferlin)
- NPAS2 (neuronal PAS domain protein 2)
- AJUBA (ajuba LIM protein)
- CCDC102A (coiled-coil domain containing 102A)
- LIF (LIF interleukin 6 family cytokine)
- AXL (AXL receptor tyrosine kinase)
- NTN4 (netrin 4)
- CAV1 (caveolin 1)
- BAG3 (BAG cochaperone 3)
- ANKS6 (ankyrin repeat and sterile alpha motif domain containing 6)
- ANKRD52 (ankyrin repeat domain 52)
- EXT1 (exostosin glycosyltransferase 1)
- ZFP36L1 (ZFP36 like 1 zinc finger CCCH-type)
- PHLDB2 (pleckstrin homology like domain family B member 2)
- LTBP2 (latent transforming growth factor beta binding protein 2)
- CAPN2 (calpain 2)
- OSMR (oncostatin M receptor)
- ITGA3 (integrin subunit alpha 3)
- CAV2 (caveolin 2)
- SNX33 (sorting nexin 33)
- ZBTB4 (zinc finger and BTB domain containing 4)
- SPTBN1 (spectrin beta, non-erythrocytic 1)
- GPR39 (G protein-coupled receptor 39)
- EPHA2 (EPH receptor A2)
- GATA6 (GATA binding protein 6)
- IGFBP3 (insulin like growth factor binding protein 3)
- ECE1 (endothelin converting enzyme 1)
- HEG1 (heart development protein with EGF like domains 1)
- TRAM2 (translocation associated membrane protein 2)
- TGFBR2 (transforming growth factor beta receptor 2)
- IRS1 (insulin receptor substrate 1)
- ASXL1 (ASXL transcriptional regulator 1)
- NT5E (5'-nucleotidase ecto)
- FOSL2 (FOS like 2, AP-1 transcription factor subunit)
- CCN2 (cellular communication network factor 2)
- ITGA2 (integrin subunit alpha 2)
- HSPG2 (heparan sulfate proteoglycan 2)
- IFNE (interferon epsilon)
- BCL9L (BCL9 like)
- EHD2 (EH domain containing 2)
- ANXA2 (annexin A2)
- FLNB (filamin B)
- TRIM8 (tripartite motif containing 8)
- ARHGEF28 (Rho guanine nucleotide exchange factor 28)
- HDAC7 (histone deacetylase 7)
- TPM2 (tropomyosin 2)
- DKK1 (dickkopf Wnt signaling pathway inhibitor 1)
- RAI1 (retinoic acid induced 1)
- CAST (calpastatin)
- AFAP1 (actin filament associated protein 1)
- LOXL2 (lysyl oxidase like 2)
- PXN (paxillin)
- IFFO2 (intermediate filament family orphan 2)
- CCN1 (cellular communication network factor 1)
- ARSJ (arylsulfatase family member J)
- MPRIP (myosin phosphatase Rho interacting protein)
- SMAD3 (SMAD family member 3)
- MYH9 (myosin heavy chain 9)
- SYNJ2 (synaptojanin 2)
- FHL2 (four and a half LIM domains 2)
- CLCF1 (cardiotrophin like cytokine factor 1)
- THSD4 (thrombospondin type 1 domain containing 4)
- SMURF1 (SMAD specific E3 ubiquitin protein ligase 1)
- SRPX2 (sushi repeat containing protein X-linked 2)
- EGFR (epidermal growth factor receptor)
- DOCK9 (dedicator of cytokinesis 9)
- GPRC5A (G protein-coupled receptor class C group 5 member A)
- DNMBP (dynamin binding protein)
- CYP24A1 (cytochrome P450 family 24 subfamily A member 1)
- IFNWP19 (interferon omega 1 pseudogene 19)
- KRT7 (keratin 7)
- FYCO1 (FYVE and coiled-coil domain autophagy adaptor 1)
- RBMS2 (RNA binding motif single stranded interacting protein 2)
- SLC12A4 (solute carrier family 12 member 4)
- PPP1R13L (protein phosphatase 1 regulatory subunit 13 like)
- KRT80 (keratin 80)
- MET (MET proto-oncogene, receptor tyrosine kinase)
- RARG (retinoic acid receptor gamma)
- IGFBP4 (insulin like growth factor binding protein 4)
- ELK3 (ETS transcription factor ELK3)
- RBPMS (RNA binding protein, mRNA processing factor)
- IGFBP6 (insulin like growth factor binding protein 6)
- RAB11FIP5 (RAB11 family interacting protein 5)
- ITPR3 (inositol 1,4,5-trisphosphate receptor type 3)
- PRSS23 (serine protease 23)
- FOXL1 (forkhead box L1)
